ocular albinism 1
Mus musculus, Alliance of Genome Resources disease annotations

An eye disease that is characterized by reduced pigmentation of the iris and the resulting impairment of visual acuity without significantly affecting the color of skin or hair and has material basis in mutation in the GPR143 gene that encodes segments of the melanosomes that stores melanin.

Identifier: DOID:0050633
Synonyms: Nettleship-Falls type ocular albinism; OA1; ocular albinism; Ocular Albinism Type 1; ocular albinism type I
Parent terms: is a Albinism
Child terms with annotated genes: ocular albinism with sensorineural deafness (1)
Evidence codes: IEA electronic annotation; TAS traceable author statement

Associated genes (3):
- Gpr143 (G protein-coupled receptor 143): implicated, TAS (Gpr143<tm1Inc>) PMID:11092754 | implicated via orthology, IEA based on GPR143 (Hsa)
- Tyr (tyrosinase): implicated via orthology, IEA based on TYR (Hsa)
- Slc24a5 (solute carrier family 24, member 5): implicated, TAS (Slc24a5<tm1Lex>) PMID:18424845

Further genes annotated to more specific terms (1):
- Mitf (melanogenesis associated transcription factor)
